Gene list: integument phenotype
Species: Mus musculus (genes given as human orthologs)
Database: Harmonizome dataset MPO Gene-Phenotype Associations
Description: the observable morphological and physiological characteristics of the skin and its associated structures, such as the hair, nails, sweat glands, sebaceous glands and other secretory glands (Mammalian Phenotype Ontology, MP_0010771)
Link: http://www.informatics.jax.org/searches/Phat.cgi?id=MP:0010771
Set type: phenotype
Association: gene-phenotype associations from phenotyping studies of knockout mice
Measurement: association by various assays depending on phenotype

Genes (1276):
A2M, AARS1, ABCA12, ABCA4, ABCC3, ABCC4, ABCC6, ABCD4, ABCG2, ABHD5, ACACB, ACD, ACER1, ACKR2, ACP2, ACP3, ACVR1B, ADAM17, ADAMTS2, ADAMTS20, ADAMTS5, ADCY1, ADCY8, ADGRG1, ADM,
ADORA1, ADORA2A, ADORA3, AEBP1, AEBP2, AFF2, AGA, AGAP2, AGER, AGO2, AGPAT2, AGTR2, AHR, AIFM1, AIP, AKT1, ALAS2, ALDH16A1, ALDH2, ALOX12, ALOX12B, ALOX15, ALOXE3, ALX4, ANGPT2,
ANGPTL2, ANK1, ANPEP, AP3B1, AP3D1, APC, APOE, APRT, AQP2, ARAP3, ARCN1, AREG, ARHGAP1, ARHGAP5, ARHGEF4, ARID3A, ARID4A, ARIH2, ARL6IP5, ARPC2, ARPC4, ARRB2, ARRDC3, ARX, ASB1,
ASCL1, ASIC3, ASIP, ASL, ASPA, ASPRV1, ASS1, ATE1, ATF4, ATOX1, ATP1A2, ATP2A2, ATP2C1, ATP7A, ATP7B, ATP8A2, ATR, ATRN, AURKB, AVPR2, B3GNT3, B4GALT1, B9D1, BACE1, BAG3,
BAMBI, BARX2, BBS2, BBS4, BCAT2, BCKDK, BCL11B, BCL2, BCL2A1, BCL2L11, BDKRB1, BDNF, BECN1, BGN, BHLHE22, BIRC6, BLM, BLMH, BLOC1S3, BLOC1S4, BLOC1S5, BLOC1S6, BMAL1, BMP7, BRAF,
BRCA1, BRCA2, BRD1, BRD4, BRD7, BSCL2, BSX, BTD, BTN1A1, BUB1B, C12orf43, C8orf44-SGK3, CABP1, CACNA1A, CACNA1B, CACNA1C, CACNA1S, CACNA2D3, CALCB, CALCRL, CAMK2A, CAMK4, CAPN7, CARD11, CASK,
CASP14, CASP3, CASR, CAV1, CBFB, CBL, CBS, CBX6, CBX7, CBY1, CCBE1, CCDC57, CCKBR, CCND1, CCNE1, CCNYL1, CCR10, CD109, CD151, CD19, CD274, CD34, CD44, CD47, CDC42,
CDH1, CDH23, CDH3, CDH5, CDH8, CDK11A, CDK5, CDK5R1, CDK5RAP2, CDKAL1, CDKN1A, CDKN1B, CDKN2A, CDKN2C, CDSN, CEBPA, CEBPB, CEBPD, CEBPE, CELSR1, CEP41, CERS3, CHD2, CHRM2, CHRNA4,
CHRNB2, CHRNG, CHST14, CHUK, CIDEC, CISD2, CITED1, CLCN1, CLCN6, CLDN1, CLDN7, CLEC1B, CLIC4, CLK1, CLOCK, CLP1, CLPP, CLPS, CNOT3, CNR1, CNR2, CNTNAP2, COL14A1, COL17A1, COL19A1,
COL1A1, COL1A2, COL3A1, COL5A1, COL5A2, COL5A3, COL7A1, COP1, COQ9, CORIN, CPAP, CPE, CREB3L1, CREBBP, CRH, CRIM1, CRKL, CSF1, CSF1R, CSF2, CSN1S1, CSN2, CSN3, CSRP2, CST6,
CTC1, CTLA4, CTNNA1, CTNNB1, CTSA, CTSC, CTSE, CTSV, CUL4B, CUX1, CYBC1, CYLD, CYP19A1, CYP26B1, CYP27B1, CYP7A1, CYP7B1, CYSLTR2, DACT2, DBI, DBNL, DBT, DCN, DCR, DCT,
DDB2, DDR1, DEGS1, DGAT1, DGAT2, DGKD, DHCR24, DIAPH1, DKC1, DLG2, DLG4, DLGAP3, DLX5, DLX6, DNASE1L2, DNM1L, DOCK7, DOP1B, DPT, DRD1, DRD2, DSC1, DSE, DSG3, DSG4,
DST, DTNBP1, DUSP1, DUSP26, E2F1, E2F2, E2F3, E2F4, E2F5, EAF2, EBF1, EBP, EDA, EDAR, EDARADD, EDN3, EDNRB, EED, EFEMP1, EFEMP2, EFNB1, EGFR, EGR1, EIF3C, ELF5,
ELMOD1, ELOA, ELOVL1, ELOVL3, ELOVL4, ELP1, EMILIN1, EN1, ENG, ENPP1, EPG5, EPO, EPPK1, ERBB3, ERBIN, ERCC1, ERCC2, ERCC3, ERCC5, ERCC6, ERCC8, EREG, ERN1, ERP44, ERRFI1,
ESR1, ESR2, ETS2, ETV4, EVPL, EWSR1, F2, F2RL1, F3, F5, FAAH, FABP3, FABP5, FADS2, FARP2, FAS, FASLG, FBLN1, FBLN5, FBN1, FBXL3, FBXO11, FBXO45, FBXW7, FECH,
FERMT1, FERMT3, FES, FGA, FGF10, FGF11, FGF23, FGF5, FGF7, FGF9, FGFR2, FH, FHIT, FIG4, FIGN, FKBP1A, FKBP4, FLG, FLNC, FLT4, FLVCR1, FMR1, FN1, FOXA1, FOXB1,
FOXC1, FOXE1, FOXI3, FOXN1, FOXO3, FOXP3, FOXQ1, FRAS1, FREM1, FREM2, FRMPD4, FRZB, FSHR, FST, FTO, FURIN, FXR2, FZD4, FZD6, GAB1, GABBR1, GABBR2, GABRA4, GABRR1, GADD45A,
GAL, GALNT3, GALR2, GATA1, GATA3, GATA4, GATA5, GATM, GBA1, GBF1, GBX1, GCNT2, GFI1B, GFRA1, GFRA2, GGT1, GHRHR, GIT2, GJA1, GJB3, GJB6, GLI2, GLI3, GLRA3, GNA11,
GNA13, GNAO1, GNAQ, GNAS, GNAZ, GNRH1, GNRHR, GOLM1, GPAT4, GPC3, GPC5, GPR149, GPR161, GPR3, GPR4, GPRC6A, GRHL1, GRHL3, GRIA1, GRIA2, GRIA3, GRIA4, GRIK1, GRIK5, GRIN2A,
GRIN2D, GRIP1, GRK2, GRK5, GRM1, GRM5, GSC, GSN, GSTP1, GTF2IRD1, GUCY2C, GUSB, HAP1, HBEGF, HCN1, HDAC4, HDC, HELLS, HEPH, HERC3, HIC1, HIRA, HK1, HLX, HMGA2,
HMGN1, HMGN3, HMOX2, HNF1A, HOMER1, HOXA13, HOXB13, HOXB4, HOXB8, HOXC13, HOXC6, HOXD1, HOXD13, HPGDS, HPRT1, HPS1, HPS3, HPS4, HPS5, HPS6, HPSE, HR, HRAS, HSD3B7, HSPA5,
HSPG2, HTATIP2, HTR1F, HTR2C, HTR3A, HTR7, HTRA2, HTT, ICMT, ID2, IDS, IDUA, IFNE, IFNG, IFNGR1, IFT88, IGF1, IGF1R, IKBKG, IKZF1, IL10, IL13, IL17C, IL17RA, IL17RE,
IL1RN, IL22, IL22RA1, IL2RB, IL36RN, IL4, IL6, IL6ST, ILK, INHBA, INHBB, INS, INSIG1, IRF2, IRF6, ITGA2, ITGA6, ITGB1, ITGB2, ITGB3, ITGB4, ITGB5, ITGB6, ITPA, ITPKB,
ITPR3, ITPRID2, JAG2, JAK1, JAK2, JAM3, JCHAIN, JDP2, JMJD6, JUP, KALRN, KAT6A, KCNA1, KCNA6, KCND2, KCNIP3, KCNJ1, KCNJ11, KCNJ16, KCNN2, KDF1, KDM4B, KDM4C, KDM7A, KDM8,
KEAP1, KIAA1549L, KIF1A, KIF1B, KIFAP3, KISS1, KISS1R, KIT, KITLG, KL, KLF1, KLF10, KLF4, KLF6, KLF7, KMT2A, KRAS, KRT1, KRT10, KRT14, KRT16, KRT17, KRT2, KRT25, KRT27,
KRT31, KRT4, KRT5, KRT6B, KRT71, KRT75, KRT76, KRT9, KSR1, L1CAM, LACTB2, LALBA, LAMA3, LAMA4, LAMB3, LAMC2, LATS1, LBH, LBR, LDLR, LEF1, LEP, LEPR, LGALS1, LGR4,
LHX2, LIF, LIG1, LIPA, LIPE, LIPH, LIPI, LMF1, LMNA, LMO2, LMO4, LMO7, LMX1A, LMX1B, LORICRIN, LOX, LOXL1, LPAR4, LPAR5, LPIN1, LPL, LRIG1, LRIG2, LRP4, LRP6,
LRRK2, LSR, LTC4S, LUM, LXN, LYST, LYZ, MAB21L1, MAD2L2, MADD, MAEA, MAGED1, MAP1B, MAP2K4, MAP3K1, MAP3K11, MAP3K14, MAP3K6, MAP4K5, MAPK14, MAPK6, MAPK7, MAPK8, MAPK9, MAPKAPK5,
MAPT, MBD5, MBTPS1, MC1R, MC5R, MCM2, MCOLN1, MCOLN3, MDM2, MDM4, MECOM, MECP2, MED1, MED31, MEFV, MEIS1, MFGE8, MGAT1, MGLL, MGRN1, MIA3, MICOS10-NBL1, MIR205, MIR378A, MITF,
MKLN1, MLANA, MLH1, MLPH, MME, MMP14, MMP24, MMP9, MOCS1, MORF4L1, MPV17, MPZL3, MRGPRD, MRPS35, MRTFA, MSH2, MSH6, MSX2, MTA1, MTA2, MTHFR, MTURN, MUSK, MYB, MYBL1,
MYH11, MYO10, MYO5A, MYO6, MYO7A, MYOG, MYSM1, NAGLU, NAGS, NAV2, NBEA, NCF1, NCOA1, NCOA3, NCOA6, NCOR1, NDFIP1, NDN, NDUFS4, NEIL1, NEK1, NEO1, NEU1, NEURL1, NF1,
NF2, NFATC1, NFE2, NFE2L1, NFKB1, NFKB2, NFKBIA, NFKBIZ, NGF, NGFR, NHLH2, NIPSNAP1, NLRP3, NME1, NMUR2, NOG, NOS2, NOTCH2, NPB, NPEPPS, NPM1, NPRL3, NPY4R, NQO1, NQO2,
NR1H2, NR2F6, NRG1, NRG3, NSDHL, NSMAF, NSUN2, NTF4, NTN1, NTRK1, NTSR1, NTSR2, OAT, OCA2, OED, OGN, OPRD1, OPRK1, OPRL1, OPRM1, ORAI1, OSM, OSMR, OSTM1, OTC,
OVOL1, OXR1, OXT, OXTR, P2RX3, P2RX6, P2RX7, P4HA1, PAH, PAK1IP1, PAK4, PAQR3, PARP1, PAX3, PAX6, PAXIP1, PBK, PBX1, PCBD1, PCCA, PCK1, PCSK2, PDCD10, PDE3B, PDE8A,
PDGFB, PDGFC, PDGFRA, PDGFRB, PDPN, PDS5A, PDS5B, PDX1, PDYN, PENK, PEPD, PER2, PEX3, PFAS, PFKL, PFN1, PGF, PGR, PHB1, PHF2, PIK3CG, PIN1, PINX1, PIRT, PITX3,
PKD1, PKNOX1, PKP3, PLAGL1, PLCB3, PLCD1, PLCG2, PLCL1, PLD4, PLEC, PLG, PLIN1, PLIN2, PLK2, PLOD1, PLOD3, PLVAP, PLXNB2, PMEL, PNN, PNOC, PNPLA6, POLB, POLD1, POLG,
POLH, POMC, POMK, PORCN, POU2F1, POU2F3, POU3F2, POU3F4, PPARA, PPARD, PPARG, PPIB, PPM1A, PPM1D, PPM1F, PPP1R13B, PPP1R13L, PPP1R14C, PPP1R15B, PPP2R5D, PRDM6, PRDM8, PRF1, PRIMPOL, PRKAB1,
PRKAR1B, PRKCA, PRKCG, PRKCH, PRKDC, PRKN, PRL, PRLHR, PRLR, PRMT2, PROKR1, PROKR2, PROS1, PRSS8, PRX, PSEN1, PSTPIP2, PTCH1, PTCH2, PTGDR, PTGDS, PTGER1, PTGER3, PTGER4, PTGES,
PTGES3, PTGIR, PTGS1, PTGS2, PTHLH, PTPN6, PTPRB, PTPRF, PTPRG, PTPRZ1, PTS, PXDN, PXMP2, PYGO2, RAB23, RAB27A, RAB38, RABGEF1, RABGGTA, RAC3, RAD18, RAD23B, RAF1, RAG1, RAG2,
RALBP1, RAMP2, RAPGEF2, RARG, RASA3, RASIP1, RASSF9, RB1, RB1CC1, RBFOX3, RBL1, RECQL4, REL, RELA, RELB, RELN, RGN, RGS4, RHBDF1, RHOT2, RINT1, RIPK1, RIPK4, RLBP1, RLN1,
RLN3, RNF7, RNF8, RO60, ROBO1, ROBO4, ROCK1, RORA, RPGRIP1L, RPL24, RPL27A, RPL38, RPS19, RPS20, RPS7, RSPO2, RUNX1, RUNX1T1, RUNX2, RUNX3, RUVBL2, RXFP1, RXRA, RYR1, S100B,
SACK1G, SAMD4A, SAV1, SC5D, SCARA5, SCARF1, SCD, SCG5, SCN10A, SCN11A, SCNN1B, SCNN1G, SEA, SELP, SEMA4C, SEMA6C, SENP1, SERPINE1, SERTAD2, SFN, SGPP1, SGSH, SH3BP2, SH3KBP1, SH3PXD2B,
SHANK3, SHARPIN, SHH, SIK3, SIRT1, SIRT2, SIRT6, SIRT7, SLC11A2, SLC12A1, SLC12A5, SLC12A6, SLC16A2, SLC17A6, SLC17A7, SLC19A1, SLC20A1, SLC24A5, SLC25A37, SLC27A4, SLC30A4, SLC35C1, SLC38A10, SLC39A13, SLC39A2,
SLC40A1, SLC45A2, SLC4A1, SLC4A4, SLC52A2, SLC5A7, SLC6A2, SLC6A3, SLC6A4, SLC6A9, SLC7A11, SLC7A7, SLC9A1, SLIT2, SLITRK5, SMAD3, SMAD7, SMN1, SMOC1, SMTN, SNAI2, SNAP25, SNIP1, SNX5, SOAT1,
SOCS1, SOCS2, SOCS3, SOCS5, SOD2, SOS1, SOX10, SOX18, SOX2, SOX21, SP6, SPAG9, SPEN, SPINK1, SPINK5, SPP1, SPTA1, SPTBN1, SQSTM1, SRA1, SRC, SREBF2, SRSF4, SSTR4, ST14,
STAG1, STAT5A, STAT5B, STAT6, STEAP4, STOML3, SUFU, SYNE2, SYT7, SZT2, TAB2, TAC1, TACR1, TAL1, TAMALIN, TAX1BP1, TBC1D20, TBK1, TBX1, TBX10, TBX15, TBX19, TBX3, TBXT, TCF15,
TCF21, TCF7, TERC, TERF2IP, TFAP2B, TFF1, TFPI, TFRC, TGFA, TGFB1, TGM1, TGM3, THBS1, THBS2, THRA, THRSP, TICRR, TIE1, TIMM23, TIMP3, TINF2, TK2, TLL1, TLR2, TLR4,
TM9SF4, TMC1, TMC6, TMEM68, TMEM79, TMEM98, TMOD3, TMPO, TMPRSS6, TNF, TNFAIP3, TNFRSF11A, TNFRSF1A, TNFRSF1B, TNFSF11, TNIP1, TNK1, TNRC6A, TNXB, TOM1L2, TOP3B, TP53, TP63, TPCN2, TPH1,
TPH2, TPP1, TPP2, TRAF3IP2, TRAF3IP3, TRAF6, TRAPPC6A, TREML1, TREX1, TREX2, TRIM21, TRIM71, TRPA1, TRPC4AP, TRPC6, TRPM3, TRPM8, TRPS1, TRPV1, TRPV3, TRPV4, TSC1, TSC2, TSHZ3, TTC7A,
TULP3, TWF1, TWIST2, TYR, TYRP1, UACA, UBE3A, UBE3B, UCHL1, UCP2, UQCRFS1, UROS, USF2, USH1C, USP14, USP4, VAC14, VCP, VDR, VEGFA, VGF, VPS33A, VWA1, WDR1, WDR37,
WDR48, WFS1, WHRN, WNT7A, XBP1, XDH, XIAP, XIRP2, XPA, XPC, XYLB, YBX1, YY1, ZAP70, ZDHHC13, ZDHHC21, ZEB1, ZFP36, ZFP36L2, ZFPM1, ZFPM2, ZIC2, ZMIZ1, ZMPSTE24, ZNF148,
ZNF613
